Organism: Homo sapiens
Source: miEAA, miRPathDB GO Biological process mature

microRNAs (66):
- hsa-let-7c-5p
- hsa-miR-101-3p
- hsa-miR-106a-5p
- hsa-miR-125a-5p
- hsa-miR-125b-1-3p
- hsa-miR-125b-5p
- hsa-miR-126-3p
- hsa-miR-130a-3p
- hsa-miR-130b-3p
- hsa-miR-133b
- hsa-miR-140-5p
- hsa-miR-141-3p
- hsa-miR-144-3p
- hsa-miR-145-5p
- hsa-miR-146a-5p
- hsa-miR-152-3p
- hsa-miR-155-5p
- hsa-miR-16-5p
- hsa-miR-17-5p
- hsa-miR-181a-5p
- hsa-miR-182-5p
- hsa-miR-184
- hsa-miR-185-5p
- hsa-miR-18a-5p
- hsa-miR-196b-5p
- hsa-miR-199a-3p
- hsa-miR-199a-5p
- hsa-miR-199b-5p
- hsa-miR-19a-3p
- hsa-miR-200a-3p
- hsa-miR-200b-3p
- hsa-miR-200c-3p
- hsa-miR-203a-3p
- hsa-miR-204-5p
- hsa-miR-205-5p
- hsa-miR-206
- hsa-miR-21-5p
- hsa-miR-214-3p
- hsa-miR-22-3p
- hsa-miR-24-3p
- hsa-miR-27a-3p
- hsa-miR-27a-5p
- hsa-miR-29a-3p
- hsa-miR-29b-3p
- hsa-miR-33a-5p
- hsa-miR-33b-5p
- hsa-miR-34a-5p
- hsa-miR-34c-5p
- hsa-miR-376c-3p
- hsa-miR-429
- hsa-miR-448
- hsa-miR-449a
- hsa-miR-451a
- hsa-miR-4738-5p
- hsa-miR-4800-3p
- hsa-miR-518c-3p
- hsa-miR-541-5p
- hsa-miR-543
- hsa-miR-574-3p
- hsa-miR-625-3p
- hsa-miR-638
- hsa-miR-663a
- hsa-miR-744-5p
- hsa-miR-9-5p
- hsa-miR-92a-3p
- hsa-miR-96-5p

microRNA set: regulation of growth
